Organism: Homo sapiens
Source: Harmonizome dataset DISEASES Experimental Gene-Disease Association Evidence Scores
Set type: disease
Association: gene-disease associations by integrating evidence from experimental studies
Measurement: genetic association by data aggregation from genome-wide association and other genetic association studies

Genes (3):
- MICB (MHC class I polypeptide-related sequence B)
- PLCE1 (phospholipase C epsilon 1)
- RP1 (RP1 axonemal microtubule associated)

Gene list: dengue disease
A viral infectious disease that results_in infection, has_material_basis_in Dengue virus [NCBITaxon:12637] with four serotypes (Dengue virus 1, 2, 3 and 4), which are transmitted_by Aedes mosquito bite. The infection has_symptom fever, has_symptom severe headache, has_symptom severe pain behind the eyes, has_symptom joint pain, has_symptom muscle and bone pain, has_symptom rash, and has_symptom mild bleeding. (Human Disease Ontology, DOID_12205)
